Transcription factor: ZNF563 (zinc finger protein 563)
Species: Homo sapiens
Database: ChEA3 tissue library, retina
Content: genes co-expressed with the factor in samples of this tissue

Co-expressed genes (300):
TIGD6, RCL1, UBXN8, ZNF684, ZNF595, DTWD2, IAPP, KYAT1, MRPL42, NIT2, TMEM68, UMPS, KCTD18, TBC1D27P, GVQW1, NDUFA5P2, RPS20P22, NBPF2P, ABHD1, SLC51A, HNRNPCP7, SLC35A3, BPNT1, HSD17B7, TTC27,
OR7E162P, MPLKIP, GEMIN2, GBP6, POLR2J4, PECR, SLC60A2, RP11-674I16.1, ETFDH, MRRF, UBE3D, RP1-319M7.2, STKLD1, RP11-33E24.3, THAP6, ZPBP2, RP11-648O15.1, ZRANB3, HNRNPA1P3, RP11-849H4.2, KICS2, POC1B, RP11-386B1.1, CYP20A1, SIGLEC15,
GTF2IP11, MED18, TP53RK, WDR3, MORF4L1P1, GGCX, RP11-55K22.2, NOL10, CEP57L1, OR2H2, ZNF619, SPDYE16, ZNF277, CFL1P1, RP11-124D2.7, RP11-444E17.6, GSTCD, BET1, METTL21A, TRAF3IP2, LRRC2, CENPL, RP1-263J7.2, SLC22A20P, ZSCAN4,
WDR5B, LSM8, KLC3, COA1, RP11-323K10.1, ZNF7, SNIP1, ANAPC10, RP11-680E19.1, AC010886.2, SH2D6, HUS1, USP9YP3, AC002429.5, NUDCD2, RP11-360D2.1, NPL, PSTK, AGGF1P8, FAM86EP, HNRNPCL3, NME9, RP11-294O2.1, HBS1L, TLL2,
AC009967.3, NUBPL, CLCN3P1, RPSAP16, LINC00933, TRUB2, AL365202.1, CPT2, RP11-175B9.2, CC2D2B, KLF7P1, SRD5A3, RHBG, TIFA, AC129778.2, DEPDC4, CTD-2651B20.5, DUSP11, MTERF1, HEATR4, EFHB, HMGB1P39, AL353662.1, STMND1, ANKRD7,
PKD2L2, FRG2B, ADGRD2, TBCAP3, SPATA1, CD300LG, TPM3P7, SLC30A2, AC004076.7, LAMB4, PDCL3P6, NBPF25P, FCRL1, SLC25A51, OR2AK2, HDAC1P2, AC114812.9, ANAPC1P1, OTUD4, RP11-188C12.2, RP11-646I6.3, ACOXL, ANKMY1, PLA2G2C, RP11-452K20.1,
PRDM9, WI2-2221J1.1, NMNAT1, FDX1, CCNC, NANOGP1, AUNIP, RP11-548H18.2, ACTG1P9, NUTM2G, ASZ1, PRH2, XKR5, HEPHL1, PLEKHA3, CA1, RP11-665E10.3, PGA3, LYRM7, RP11-597D13.7, WDR12, CFAP97, SPDYE3, AC063976.7, RRP15,
UQCRHL, DDX50P1, CLEC3A, CD38, RP11-427E4.1, MTCO3P11, ATP6V0A2, NOCT, CCDC150, C10orf67, TRNT1, FLG2, SEPSECS, RSU1P2, IPO11, TPK1, CCDC83, TRMT44, CTSW, AFG2A, DBT, OR2L8, NOTCH2NLA, OR7E116P, FBXW10,
RIPPLY3, IRGM, NUDT16L2P, OR2H4P, IKZF1, CTC-463N11.1, ZNF442, TIRAP, GUSBP2, TEX13C, ZFP42, SPDYE11, ERVFRD-1, LA16C-431H6.6, NKAPP1, PHB1P16, KCNMB3, METTL15, SIGLEC16, GPALPP1, RABEPK, BNIP3P7, FSAF1, PUS10, CR2,
CCDC81, AC004022.8, SYCP3, PNPT1, RP11-169L17.3, PLA2G4F, AGBL3, TRIM17, GP2, RP3-399J4.4, RNASET2, PRORP, RFESD, TAF9BP1, STAG3L2, VENTX, IBA57, CTC-539A10.7, USP17L2, HNRNPA1P45, ACSM6, RP11-157K17.5, RP11-226E21.4, PEX13, LRP2BP,
FMO6P, BRDT, DMGDH, HAO1, HMHB1, GTF2H2, TRIM49D2, EIF2S2P5, CEP164P1, CEACAM19, C12orf60, ZNF674, ANKRD61, GPR83, TLK1P1, MTND2P17, HMGN2P35, CRACR2A, FAM9C, S100A11P2, SCART1, ZNF546, XKR6, HTR5BP, CPSF2,
FKBP4P1, DPH6, IRF2, HMGB3P23, ZBTB3, OR13I1P, NUP43, ATG10, RP11-231P20.6, B3GALNT2, NIFK, VIRMA, NGLY1, KLRG1, MKRN9P, SLC35F5, ART4, SMIM31, CNKSR3, RP1-305G21.1, WDR97, MTND4P11, RP11-2H8.4, RP11-10F11.2, RP11-484L7.1
